BIOCARTA_SRCRPTP_PATHWAY
Rattus norvegicus, MSigDB C2, Enrichment Map gene sets

Note: members projected from human orthologs

Genes (11):
Ccnb1 Cdc25a Cdc25b Cdc25c Cdk1 Csk Grb2 Prkca Prkcb Ptpra Vps16
